Cell type: Dermal dendritic cell, Skin, Cutaneous T cell lymphoma
Species: Homo sapiens
Database: CellMarker 2.0
Cell Ontology: CL:0001006
Papers: Oncostatin M can sensitize sensory neurons in inflammatory pruritus. Science translational medicine 2021 (PMID 34757808)
Tissue: Skin
Condition: Cutaneous T cell lymphoma

Marker genes (1):
- CD1C (CD1c molecule): experiment (PMID 34757808)
